Organism: Homo sapiens
Source: Enrichr library PFOCR Pathways 2023
Set type: genes read from a pathway figure of a published paper
Resource: https://pfocr.wikipathways.org/

Genes (9):
- IRS1 (insulin receptor substrate 1)
- MLST8 (MTOR associated protein MLST8)
- MTOR (mechanistic target of rapamycin kinase)
- PDPK1 (3-phosphoinositide dependent protein kinase 1)
- RHEB (Ras homolog, mTORC1 binding)
- RICTOR (RPTOR independent companion of MTOR complex 2)
- RPTOR (regulatory associated protein of MTOR complex 1)
- TSC1 (TSC complex subunit 1)
- TSC2 (TSC complex subunit 2)

Gene list: PMC5658232 F1
Study: PMC5658232
